ovarian follicle rupture (GO:0001543)
Mus musculus, miEAA, GO Annotations indirect mature

microRNAs (4):
mmu-miR-33-5p, mmu-miR-17-5p, mmu-miR-758-3p, mmu-miR-346-5p
